# Diffuse Astrocytoma

Organism: Homo sapiens
Source: DisGeNET, all sources
Class: Neoplastic Process

Score 0.3 or more (26):
BRAF, ACVR1, AR, ESR1, ESR2, FGFR1, HGF, HIF1A, KRAS, MET, MMP3, MMP9, NF1, NOTCH1, NOTCH2, NTRK2, PTPN11, TP53, NCOA3, LATS1, NDRG1, DLL3, HEY1, HEY2, LATS2,
KIAA1549

Score 0.1 to 0.3 (1):
IDH1

Score below 0.1, mostly text-mined (54):
- IDH2 (isocitrate dehydrogenase (NADP(+)) 2)
- EGFR (epidermal growth factor receptor)
- MGMT (O-6-methylguanine-DNA methyltransferase)
- CDKN2A (cyclin dependent kinase inhibitor 2A)
- MYBL1 (MYB proto-oncogene like 1)
- ATM (ATM serine/threonine kinase)
- ATP2A2 (ATPase sarcoplasmic/endoplasmic reticulum Ca2+ transporting 2)
- ATRX (ATRX chromatin remodeler)
- BCL2 (BCL2 apoptosis regulator)
- BCL6 (BCL6 transcription repressor)
- CAMK2G (calcium/calmodulin dependent protein kinase II gamma)
- CAV1 (caveolin 1)
- CDKN2B (cyclin dependent kinase inhibitor 2B)
- DMBT1 (deleted in malignant brain tumors 1)
- ETS1 (ETS proto-oncogene 1, transcription factor)
- FABP7 (fatty acid binding protein 7)
- FGFR4 (fibroblast growth factor receptor 4)
- GFAP (glial fibrillary acidic protein)
- CXCR3 (C-X-C motif chemokine receptor 3)
- H2AX (H2A.X variant histone)
- ICAM1 (intercellular adhesion molecule 1)
- IGFBP2 (insulin like growth factor binding protein 2)
- IGFBP5 (insulin like growth factor binding protein 5)
- CXCL10 (C-X-C motif chemokine ligand 10)
- MT-CO2 (mitochondrially encoded cytochrome c oxidase II)
- NOTCH4 (notch receptor 4)
- NRAS (NRAS proto-oncogene, GTPase)
- PCNA (proliferating cell nuclear antigen)
- PDGFRB (platelet derived growth factor receptor beta)
- PON1 (paraoxonase 1)
- POU1F1 (POU class 1 homeobox 1)
- PTGS2 (prostaglandin-endoperoxide synthase 2)
- REST (RE1 silencing transcription factor)
- SLC20A1 (solute carrier family 20 member 1)
- SOX2 (SRY-box transcription factor 2)
- SYN1 (synapsin I)
- SYP (synaptophysin)
- TERC (telomerase RNA component)
- TGFB1 (transforming growth factor beta 1)
- TP53BP1 (tumor protein p53 binding protein 1)
- TSC2 (TSC complex subunit 2)
- ADAM12 (ADAM metallopeptidase domain 12)
- HMGA2 (high mobility group AT-hook 2)
- PEA15 (proliferation and apoptosis adaptor protein 15)
- ADAM23 (ADAM metallopeptidase domain 23)
- OLIG2 (oligodendrocyte transcription factor 2)
- CHEK2 (checkpoint kinase 2)
- PDCD10 (programmed cell death 10)
- RCOR1 (REST corepressor 1)
- MLH3 (mutL homolog 3)
- RMDN3 (regulator of microtubule dynamics 3)
- AZIN2 (antizyme inhibitor 2)
- GADL1 (GAD like acidic amino acid decarboxylase 1)
- MTCO2P12 (MT-CO2 pseudogene 12)

UMLS: C0280785
